Organism: Danio rerio
Source: Gene Ontology annotations
Aspect: biological process
Evidence codes: IMP mutant phenotype

Genes annotated directly (1):
- npc1 (Niemann-Pick disease, type C1): acts upstream of or within, IMP PMID:39366931

GO term: microglial cell mediated cytotoxicity
The directed killing of a target cell by a microglial cell.
Identifier: GO:0090634
Parent terms: is a leukocyte mediated cytotoxicity; is a myeloid leukocyte mediated immunity
